Transcription factor: FANCD2 (FA complementation group D2) (part 2 of 2)
Species: Homo sapiens
Database: TFLink, small- and large-scale evidence

Targets, continued:
MMS19 MMS22L MNX1 MOAP1 MOB4 MOCOS MOCS1 MOGAT1 MOGS MOK MON2 MORF4L2 MORN3 MOSMO MOV10 MOV10L1 MPC2 MPHOSPH6 MPHOSPH9 MPI MPLKIP MPP2 MPP3 MPP7 MPPED1
MPPED2 MPRIP MPST MPZL1 MPZL2 MR1 MREG MRGPRD MRNIP MROH7 MRPL11 MRPL13 MRPL14 MRPL15 MRPL17 MRPL18 MRPL21 MRPL3 MRPL30 MRPL33 MRPL34 MRPL36 MRPL4 MRPL49 MRPL52
MRPL53 MRPL54 MRPL58 MRPL9 MRPS11 MRPS14 MRPS15 MRPS18A MRPS23 MRPS33 MRPS5 MRPS7 MRPS9 MRTFA MRTFB MS4A8 MSANTD2 MSC MSH2 MSH4 MSH6 MSI1 MSI2 MSL3 MST1
MT1X MTA2 MTA3 MTARC2 MTBP MTCH1 MTCH2 MTCL2 MTCP1 MTDH MTERF3 MTF2 MTFR1L MTG1 MTHFD1 MTHFD2L MTHFSD MTMR1 MTMR10 MTMR11 MTMR3 MTMR4 MTNAP1 MTO1 MTPAP
MTR MTREX MTURN MTX1 MUC19 MUL1 MUSTN1 MVB12A MVB12B MVK MVP MX1 MX2 MXD1 MXRA7 MYADM MYB MYBBP1A MYBL1 MYBPC1 MYBPHL MYCBP2 MYCL MYD88 MYEF2
MYEOV MYH10 MYH15 MYH3 MYH8 MYL11 MYL4 MYL6 MYL6B MYLK3 MYMK MYO10 MYO15A MYO15B MYO18A MYO18B MYO19 MYO1A MYO1B MYO1C MYO1D MYO9A MYO9B MYOCOS MYOD1
MYOF MYOM2 MYOT MYPN MYRF MYRIP MYSM1 MYT1 MYZAP MZF1 MZT1 MZT2B N4BP2 NAA15 NAA16 NAA25 NACA NACC2 NADK2 NADSYN1 NAE1 NAGK NAGLU NAGS NAIF1
NAMPT NAPSA NARF NARS2 NASP NAT10 NAT14 NAT9 NAV1 NAV2 NAV3 NBAS NBEA NBEAL1 NBPF1 NBPF15 NCAN NCAPD2 NCAPD3 NCAPG2 NCBP2 NCBP2AS2 NCBP3 NCEH1 NCKAP1
NCKAP5 NCKAP5L NCKIPSD NCOA1 NCOA2 NCOA3 NCOA7 NCOR1 NCOR2 NCR3LG1 NCSTN NDE1 NDEL1 NDFIP1 NDRG1 NDST1 NDST3 NDUFA1 NDUFA10 NDUFA11 NDUFA12 NDUFAF2 NDUFAF4 NDUFB2 NDUFB9
NDUFS2 NDUFV1 NEB NEBL NEDD1 NEDD4 NEFL NEIL1 NEK10 NEK11 NEK2 NEK3 NEK7 NEK8 NEK9 NELFA NELL1 NELL2 NEMF NEMP2 NEO1 NEURL4 NEXMIF NF1 NFATC4
NFE2L1 NFE2L3 NFIA NFIC NFKB2 NFRKB NFYC NGEF NGFR NGLY1 NHERF2 NHLRC4 NHSL1 NID1 NID2 NIPA2 NIPAL2 NIPAL3 NIPBL NIPSNAP1 NKAIN1 NKAPD1 NKIRAS1 NKIRAS2 NKTR
NKX2-3 NLGN1 NLN NLRC5 NLRP1 NLRP7 NLRX1 NMB NME1 NME2 NME4 NMNAT3 NMRK1 NMT1 NMUR2 NNT NOC2L NOL11 NOL12 NOL3 NOL4 NOL4L NOL9 NOM1 NONO
NOP2 NOP56 NOP58 NOSIP NOSTRIN NOTUM NOVA2 NOX4 NPAS1 NPAS3 NPAT NPEPL1 NPEPPS NPHP3 NPHS1 NPIPB2 NPL NPLOC4 NPM3 NPR1 NPR3 NPRL3 NPTX2 NPY5R NQO2
NR0B1 NR1I2 NR2F2 NR4A1 NRAS NRCAM NRDC NREP NRF1 NRG1 NRG4 NRL NRN1L NRXN1 NRXN2 NRXN3 NSD1 NSD2 NSD3 NSDHL NSFL1C NSG1 NSG2 NSMAF NSMCE4A
NSMF NSUN2 NSUN4 NT5C2 NT5C3B NT5DC2 NT5E NTAN1 NTAQ1 NTF3 NTNG1 NTRK1 NTRK2 NTRK3 NTSR2 NUAK1 NUB1 NUBP2 NUCB2 NUDCD3 NUDT9 NUF2 NUMA1 NUMBL NUP133
NUP153 NUP188 NUP210 NUP214 NUP37 NUP42 NUP43 NUP54 NUP62 NUP62CL NUP85 NUP88 NVL NXF3 NXN NXPH1 NXPH4 NYX OAS2 OAT OAZ3 OBI1 OC90 OCC1 OCEL1
OCLN OCRL ODR4 OFCC1 OGA OGFRL1 OGG1 OGT OLFML2A OMA1 OMG OPHN1 OR10X1 OR13A1 OR14J1 OR1D2 OR1J1 OR1Q1 OR2A14 OR2H1 OR4C12 OR4K5 OR51M1 OR52I2 OR5B17
OR5W2 OR8S1 OR8U1 ORC1 ORC6 ORMDL2 ORMDL3 OSBP2 OSBPL10 OSBPL1A OSBPL9 OSGEPL1 OSTC OSTM1 OTUD5 OTUD7B OTX1 OVCA2 OXER1 OXLD1 OXR1 OXSM P2RY6 P3H3 P4HA1
PAAF1 PAAT PABPC1 PABPC4 PACRG PACS2 PADI1 PAF1 PAFAH1B1 PAIP1 PAK1 PAK6 PALB2 PALLD PALM2AKAP2 PALS2 PAM PAM16 PAMR1 PAN2 PANK2 PANK3 PAPOLA PAPOLG PAPSS1
PAQR4 PARD3B PARD6A PARN PARP1 PARP10 PARP12 PARP16 PARP6 PARS2 PARVA PARVB PASK PATJ PAWR PAX9 PAXBP1 PBDC1 PBRM1 PBX1 PBXIP1 PCBP1 PCBP2 PCCA PCDH1
PCDH9 PCDHA11 PCDHA2 PCED1A PCGF1 PCGF2 PCM1 PCMT1 PCNA PCNT PCNX2 PCOLCE PCSK1N PCSK4 PCSK6 PCYOX1 PCYT2 PDC PDCD2L PDCD4 PDCL3 PDE11A PDE2A PDE4C PDE5A
PDE8A PDGFC PDIA4 PDK2 PDLIM1 PDLIM7 PDP1 PDS5A PDSS1 PDX1 PDXDC1 PDXK PDZD2 PDZD8 PDZRN3 PEBP1 PEF1 PELI1 PEPD PER1 PER2 PER3 PERM1 PEX1 PEX10
PEX11A PEX16 PEX26 PEX39 PEX5 PEX6 PFAS PFDN1 PFKFB2 PFKFB3 PFKFB4 PFN1 PFN2 PGAM1 PGAP2 PGAP3 PGBD3 PGBD5 PGF PGGHG PGGT1B PGK1 PGM1 PGP PGRMC2
PHACTR1 PHACTR3 PHACTR4 PHB1 PHC1 PHC2 PHC3 PHF1 PHF11 PHF12 PHF19 PHF2 PHF20 PHF20L1 PHF3 PHF8 PHGDH PHKA1 PHKA2 PHKB PHLDA1 PHLDA2 PHLDA3 PHLDB1 PHLDB2
PHLDB3 PHLPP2 PHOX2B PHTF1 PHTF2 PHYHD1 PHYKPL PI16 PI3 PI4KB PIBF1 PICALM PICK1 PIEZO1 PIEZO2 PIGF PIGQ PIGS PIGW PIH1D1 PIH1D2 PIK3C2G PIK3CA PIK3CB PIK3R1
PIK3R4 PIK3R5 PIN4 PINX1 PIP5K1A PIP5K1B PIPOX PIRT PITPNM1 PITPNM2 PITRM1 PITX2 PIWIL1 PJA1 PJA2 PJVK PKD1 PKHD1L1 PKIA PKIB PKLR PKM PKN2 PKNOX2 PKP2
PLA2G12A PLA2G6 PLA2G7 PLAAT4 PLAAT5 PLAC9 PLAG1 PLAGL1 PLAU PLCB1 PLCB2 PLCD1 PLCD3 PLCE1 PLCG1 PLCL1 PLD1 PLD3 PLD5 PLEC PLEKHA1 PLEKHA5 PLEKHB1 PLEKHH1 PLEKHH3
PLEKHJ1 PLEKHO1 PLK1 PLK2 PLK3 PLK5 PLLP PLN PLOD2 PLP1 PLPP3 PLPP4 PLRG1 PLXDC1 PLXNA1 PLXNA2 PLXNB1 PM20D1 PM20D2 PMFBP1 PML PMPCA PNCK PNISR PNKD
PNKP PNLDC1 PNO1 PNP PNPLA1 PNPLA8 PNPT1 POC1B POC1B-GALNT4 POC5 PODXL2 POFUT2 POGLUT2 POGZ POLA2 POLD1 POLD3 POLG POLG2 POLH POLM POLQ POLR1A POLR1D POLR1F
POLR2F POLR2I POLR3E POLR3G POMT1 POMT2 POP4 POPDC3 PORCN POU2F1 POU2F3 POU6F1 POU6F2 PPA1 PPARA PPARG PPARGC1A PPEF2 PPFIA4 PPFIBP1 PPFIBP2 PPHLN1 PPIA PPIH PPIL4
PPIL6 PPIP5K2 PPL PPM1F PPM1H PPM1K PPM1M PPME1 PPOX PPP1CA PPP1CC PPP1R11 PPP1R12A PPP1R12B PPP1R12C PPP1R16A PPP1R1B PPP1R21 PPP1R27 PPP1R35 PPP1R37 PPP1R3C PPP1R3E PPP1R42 PPP2CB
PPP2R1B PPP2R5A PPP2R5C PPP3R1 PPP4R1 PPP4R3A PPP4R4 PPP5C PPRC1 PRAM1 PRC1 PRCD PRCP PRDM10 PRDX3 PRELID1 PRELID2 PRELP PREPL PRH1 PRICKLE1 PRIM1 PRIM2 PRKACB PRKACG
PRKAR1A PRKAR2A PRKAR2B PRKCB PRKCE PRKCH PRKD3 PRKG1 PRKN PRKRIP1 PRL PRM3 PRMT2IP PRMT3 PRMT5 PROCA1 PROCR PRODH2 PROKR1 PROS1 PROSER1 PRP4K PRPF3 PRPF40A PRPF40B
PRPSAP2 PRR11 PRR14L PRR23C PRR34 PRR4 PRR7 PRRC2B PRRC2C PRRG2 PRRT2 PRSS16 PRSS38 PRSS45P PRSS53 PRTG PRUNE2 PSAP PSCA PSD PSD2 PSEN2 PSMA3 PSMA6 PSMB2
PSMB5 PSMB6 PSMB9 PSMC2 PSMC3IP PSMC5 PSMD1 PSMD14 PSMD6 PSME3 PSPN PSRC1 PSTPIP1 PTCD3 PTCH1 PTGDS PTGER4 PTGFR PTGFRN PTGS1 PTH2R PTK2 PTP4A3 PTPN14 PTPN21
PTPN22 PTPRC PTPRE PTPRF PTPRG PTPRK PTPRN PTPRN2 PTPRQ PTRH2 PTX3 PUM1 PURA PUS1 PUS7 PVALB PXK PXN PXYLP1 PYCR1 PYCR2 PYDC2 PYGB PYGL PYGM
PYGO1 PYROXD2 PYY QARS1 QKI QRICH1 QSER1 QSOX1 QTGAL QTRT2 R3HCC1L R3HDM2 RAB17 RAB22A RAB26 RAB27A RAB2A RAB2B RAB31 RAB35 RAB3IP RAB40B RAB40C RAB43 RAB5C
RAB5IF RAB8A RABGAP1L RABGGTB RABIF RAC1 RAD18 RAD23B RAD50 RAD51B RAD52 RAD54B RADIL RAET1E RAF1 RAI14 RALGAPA2 RALGAPB RALGDS RALGPS1 RALGPS2 RALY RANBP17 RANBP3 RANGAP1
RAP1A RAP1GAP2 RAP2B RAPGEF4 RAPGEF5 RAPH1 RARA RARB RARS1 RASA2 RASAL2 RASGEF1C RASGRF2 RASL10A RASL10B RASL11B RASSF1 RASSF3 RASSF4 RASSF6 RASSF8 RBBP4 RBBP6 RBBP8 RBBP9
RBFA RBFOX2 RBFOX3 RBKS RBL2 RBM10 RBM15B RBM17 RBM23 RBM26 RBM33 RBM34 RBM39 RBM4 RBM41 RBM42 RBM45 RBM4B RBM8A RBMS2 RBMS3 RBMX RBP1 RBP3 RBPJ
RBSN RC3H1 RCAN1 RCAN3 RCC1 RCC1L RCCD1 RCHY1 RCN1 RCN3 RCOR3 RCSD1 RDH11 RDH13 RDX REC8 RECQL4 RECQL5 REEP6 REG3A REG4 RELB REPS1 REPS2 RER1
RERE RERGL REV1 REV3L REXO2 REXO4 RFC1 RFC2 RFESD RFPL2 RFPL3S RFPL4B RFX1 RFX3 RFX4 RGL4 RGMB RGR RGS10 RGS11 RGS12 RGS17 RGS2 RGS22 RGS3
RGS4 RGS6 RGS7 RGS9 RHBDD2 RHBDF2 RHCG RHEB RHO RHOC RHOF RHOG RHOH RHOJ RHOT2 RHPN2 RICTOR RIDA RIF1 RILP RIMKLB RIMS2 RINT1 RIOK3 RIPK2
RIPOR1 RIPOR2 RIPPLY1 RMC1 RMDN2 RMND1 RMND5B RNASE4 RNASE6 RNASEH1 RNASEH2B RNASEK RNASEK-C17orf49 RNASET2 RND2 RNF10 RNF112 RNF113B RNF115 RNF121 RNF123 RNF126 RNF13 RNF130 RNF139
RNF145 RNF146 RNF151 RNF157 RNF168 RNF169 RNF19A RNF19B RNF213 RNF214 RNF215 RNF216 RNF220 RNF31 RNF32 RNF38 RNF40 RNF41 RNF43 RNF8 RNFT1 RNH1 RNPEP RNPS1 RO60
ROBO1 ROBO2 ROGDI ROR1 ROR2 RORB RORC RPA3 RPAIN RPAP2 RPAP3 RPGR RPGRIP1L RPIA RPL12 RPL13 RPL14 RPL17 RPL17-C18orf32 RPL18 RPL19 RPL22L1 RPL24 RPL26 RPL27
RPL29 RPL30 RPL32 RPL34 RPL39 RPL4 RPL6 RPL7A RPL7L1 RPL8 RPLP0 RPRD1A RPRD1B RPRD2 RPS16 RPS18 RPS19BP1 RPS21 RPS6 RPS6KA1 RPS6KA2 RPS6KA4 RPS6KB2 RPS8 RPSA
RPTN RPTOR RRBP1 RRM1 RRP1B RSF1 RSPH1 RSPH14 RSPO2 RSRC1 RSRC2 RSRP1 RTCA RTCB RTL3 RTL4 RTL9 RTN1 RUFY1 RUFY2 RUNDC3B RUNX1T1 RUSC1 RUSF1 RUVBL2
RWDD2B RYR2 S100A12 S100A2 S100A4 S100A8 S100PBP SACK1A SAE1 SALL1 SALL3 SALL4 SAMD11 SAMD13 SAMD14 SAMD3 SAMD4B SAMD8 SAMM50 SANBR SAR1A SAR1B SARM1 SART1 SASH1
SATB1 SATB2 SAXO1 SAXO6 SBDS SBF1 SBF2 SBNO2 SCAF11 SCAF8 SCAMP1 SCAMP2 SCAMP4 SCAMP5 SCAP SCAPER SCARF1 SCEL SCGB2B2 SCGN SCLY SCN1A SCN3B SCN4B SCN8A
SCNN1B SCO2 SCRN2 SCUBE1 SCUBE2 SDAD1 SDC2 SDC3 SDCCAG8 SDF2L1 SDHAF4 SDHB SDHC SDHD SDK1 SDR39U1 SDS SDSL SEC11C SEC13 SEC14L1 SEC14L2 SEC14L3 SEC16A SEC16B
SEC22A SEC23A SEC24A SEC31A SEC61A1 SEC61A2 SEC62 SEC63 SECISBP2 SELENBP1 SELENOF SELENOK SELENOO SELENOW SELL SELP SEMA3B SEMA3C SEMA3E SEMA5B SENP2 SENP8 SEPHS1 SEPTIN11 SEPTIN4
SEPTIN6 SEPTIN9 SERBP1 SERGEF SERPINA9 SERPINB1 SERPINB6 SERPINE2 SERPINF2 SERPINH1 SERTAD4 SESN1 SET SETD2 SETD5 SETD9 SETDB1 SETX SF3A1 SF3A2 SF3A3 SF3B1 SF3B2 SF3B3 SF3B5
SFMBT2 SFRP2 SFSWAP SFT2D1 SFTA2 SFTPD SFXN2 SFXN4 SFXN5 SGCA SGK1 SGK3 SGSH SGSM1 SGTA SH2B1 SH2B3 SH2D2A SH2D3A SH2D3C SH2D7 SH3BGR SH3BP1 SH3BP2 SH3GL3
SH3GLB1 SH3PXD2B SH3RF2 SH3TC1 SHANK1 SHANK2 SHBG SHC1 SHISAL2B SHKBP1 SHMT1 SHMT2 SHOX SHPRH SHQ1 SHROOM2 SIAH2 SIDT1 SIDT2 SIK3 SIL1 SINHCAF SIPA1 SIPA1L2 SIRAL1
SIRAL2 SIRPD SIRT7 SIVA1 SIX3 SKA2 SKIC3 SKIC8 SKIL SKOR2 SLAIN1 SLC12A6 SLC12A8 SLC12A9 SLC13A3 SLC13A5 SLC14A1 SLC16A1 SLC16A13 SLC16A14 SLC16A3 SLC16A5 SLC16A7 SLC17A9 SLC18A2
SLC19A1 SLC19A3 SLC1A3 SLC1A5 SLC20A1 SLC20A2 SLC22A1 SLC22A10 SLC22A2 SLC22A5 SLC22A8 SLC23A3 SLC24A1 SLC25A10 SLC25A13 SLC25A14 SLC25A15 SLC25A17 SLC25A23 SLC25A24 SLC25A25 SLC25A27 SLC25A29 SLC25A3 SLC25A33
SLC25A36 SLC25A39 SLC25A45 SLC25A5 SLC25A51 SLC25A52 SLC25A53 SLC26A1 SLC26A10P SLC26A11 SLC26A6 SLC26A9 SLC27A3 SLC28A1 SLC28A2 SLC2A11 SLC2A2 SLC2A3 SLC2A4 SLC2A5 SLC2A9 SLC30A5 SLC30A7 SLC30A9 SLC31A1
SLC33A1 SLC35A1 SLC35A3 SLC35A5 SLC35B1 SLC35E1 SLC35E4 SLC36A2 SLC37A1 SLC38A10 SLC38A6 SLC38A8 SLC38A9 SLC39A11 SLC39A13 SLC39A14 SLC39A7 SLC39A8 SLC40A1 SLC41A3 SLC43A2 SLC44A4 SLC45A3 SLC4A1AP SLC4A2
SLC4A3 SLC4A5 SLC4A8 SLC50A1 SLC51A SLC5A12 SLC60A1 SLC61A1 SLC6A4 SLC6A8 SLC7A7 SLC8A2 SLC8B1 SLC9A5 SLC9A8 SLC9C2 SLCO1B3 SLCO1B7 SLCO2B1 SLCO5A1 SLF2 SLFN14 SLIT2 SLMAP SLTM
SLU7 SMAD1 SMAD4 SMAD7 SMAP2 SMARCA1 SMARCA4 SMARCA5 SMARCAD1 SMARCAL1 SMARCD1 SMARCD3 SMARCE1 SMC4 SMCO4 SMG1 SMG5 SMG6 SMIM18 SMIM19 SMIM31 SMNDC1 SMOC2 SMPD2 SMPD3
SMPD4 SMPDL3B SMTN SMUG1 SMURF1 SMURF2 SMYD4 SNAP23 SNAP47 SNCAIP SNCB SNF8 SNORC SNRNP200 SNRNP40 SNRPA1 SNRPC SNRPD1 SNRPD3 SNRPG SNTA1 SNU13 SNUPN SNX10 SNX11
SNX12 SNX14 SNX19 SNX2 SNX24 SNX25 SNX27 SNX29 SNX31 SNX33 SNX5 SNX7 SOAT1 SOCS2 SOD2 SON SORBS1 SORBS2 SORCS1 SORT1 SOS1 SOST SOX12 SOX2 SOX5
SOX6 SP6 SPAG4 SPAG5 SPAG6 SPAG7 SPAG9 SPART SPATA13 SPATA2 SPATA20 SPATA4 SPATA45 SPATA6 SPATA7 SPATA9 SPATC1L SPATS2L SPEM2 SPEM3 SPESP1 SPG11 SPHK1 SPHK2 SPIDR
SPIRE1 SPMAP2L SPMIP2 SPMIP6 SPNS1 SPNS2 SPNS3 SPOCK2 SPOP SPP1 SPPL2A SPPL3 SPRR2G SPRTN SPRY2 SPRYD3 SPSB4 SPTA1 SPTAN1 SPTBN4 SPTLC2 SPTSSB SQLE SRC SRCIN1
SREBF1 SREK1 SRGAP2 SRGAP3 SRP19 SRP54 SRP68 SRPK1 SRPK2 SRRD SRRM2 SRSF1 SRSF10 SRSF5 SRSF7 SS18 SSBP3 SSH1 SSH2 SSNA1 SSR4 SSU72 ST13 ST18 ST3GAL1
ST3GAL2 ST3GAL4 ST6GAL1 ST6GALNAC3 ST6GALNAC4 ST6GALNAC6 ST7 ST7L STAB2 STAG1 STAG2 STAM STAM2 STAP2 STARD3 STAT3 STAT4 STAT5A STAU1 STAU2 STC2 STEEP1 STIL STIM1 STK10
STK11 STK11IP STK17B STK25 STK3 STK33 STK35 STK36 STK38L STK40 STMND1 STON2 STPG1 STPG4 STRADA STRAP STRBP STRN3 STRN4 STT3A STUB1 STUM STX10 STX16 STX16-NPEPL1
STX18 STX1A STX3 STX8 STXBP1 STXBP2 STXBP3 STXBP5 STYXL2 SUB1 SUCO SUGCT SUGT1 SULF1 SULT1C3 SULT4A1 SULT6B1 SUMF1 SUMO1 SUN1 SUN2 SUN3 SUPT3H SUPT7L SURF4
SUZ12 SV2A SVIL SVIP SWT1 SYBU SYCE2 SYCP1 SYMPK SYN3 SYNC SYNDIG1L SYNE1 SYNE2 SYNGAP1 SYNGR4 SYNJ1 SYNJ2 SYNRG SYT11 SYT2 SYT3 SYT8 SYTL2 TAAR5
TAAR6 TAAR8 TAB2 TACC1 TACC2 TACSTD2 TAF1A TAF1D TAF4B TAF5L TAF6 TAFA2 TAFAZZIN TAL1 TAMM41 TANC1 TANC2 TANGO2 TANGO6 TAOK1 TAOK2 TAOK3 TAP1 TAP2 TAPBP
TAPT1 TARBP1 TARDBP TARS2 TAS1R1 TASOR TASOR2 TATDN1 TATDN3 TAX1BP1 TBC1D15 TBC1D22A TBC1D23 TBC1D2B TBC1D31 TBC1D4 TBC1D9B TBCA TBCB TBCD TBCK TBL1XR1 TBL2 TBL3 TBPL1
TBX1 TBX10 TBX19 TBX3 TBX4 TCAIM TCAP TCEA3 TCEAL1 TCEAL3 TCEANC TCEANC2 TCF25 TCF7L1 TCF7L2 TCP1 TCTN1 TDG TDP1 TDRD5 TDRD7 TDRKH TEAD1 TECPR2 TEFM
TEKT1 TENM1 TENM4 TENT2 TENT5A TEPSIN TERF2IP TESK2 TESPA1 TEX13A TEX19 TEX2 TEX261 TEX28 TEX50 TEX9 TF TFAP2A TFAP4 TFB1M TFDP2 TFG TFIP11 TG TGFA
TGFBR3 TGFBRAP1 TGIF2 TGIF2-RAB5IF TGOLN2 TGS1 THADA THAP10 THBS2 THBS3 THEM4 THEM5 THNSL2 THOC2 THOC5 THOP1 THRB THSD4 THYN1 TIA1 TIAL1 TIAM2 TICAM1 TIGD4 TIMM10B
TIMM17A TIMM22 TIMM29 TIMP1 TINAGL1 TIPARP TJP3 TKFC TKTL1 TLCD1 TLCD2 TLCD3A TLCD3B TLCD4 TLCD4-RWDD3 TLDC2 TLE1 TLE2 TLE5 TLE6 TLK2 TLL2 TLN2 TLR9 TM2D1
TM2D3 TM4SF20 TM4SF4 TM7SF3 TMBIM6 TMC4 TMC5 TMC6 TMC7 TMCC1 TMCC2 TMCC3 TMED9 TMEM100 TMEM102 TMEM107 TMEM117 TMEM125 TMEM131 TMEM132B TMEM138 TMEM139 TMEM140 TMEM145 TMEM150A
TMEM161A TMEM168 TMEM175 TMEM176A TMEM178B TMEM182 TMEM183A TMEM185B TMEM209 TMEM216 TMEM219 TMEM235 TMEM238L TMEM243 TMEM245 TMEM253 TMEM256 TMEM256-PLSCR3 TMEM258 TMEM259 TMEM260 TMEM265 TMEM266 TMEM278 TMEM33
TMEM39B TMEM41A TMEM51 TMEM53 TMEM54 TMEM59 TMEM63A TMEM63C TMEM64 TMEM70 TMEM71 TMEM78 TMEM79 TMEM9 TMEM95 TMEM98 TMEM9B TMIGD3 TMOD1 TMOD3 TMPO TMPRSS11E TMPRSS2 TMTC2 TMTC3
TMX3 TNC TNFAIP6 TNFRSF11A TNFRSF12A TNFRSF13C TNFRSF14 TNFRSF18 TNFRSF1A TNFSF13 TNFSF9 TNIK TNNT2 TNPO2 TNR TNRC6C TNS2 TNXB TOB1 TOB2 TOM1L1 TOM1L2 TOMM22 TOMM40L TOP1MT
TOR1AIP2 TOR3A TOX3 TOX4 TP53BP1 TP53BP2 TP53I3 TP63 TPBG TPCN1 TPCN2 TPD52 TPGS1 TPK1 TPM2 TPM3 TPO TPP1 TPPP2 TPR TPRA1 TRA2B TRABD2A TRABD2B TRAF2
TRAF3 TRAF3IP2 TRAF3IP3 TRAF5 TRAM1L1 TRAPPC12 TRAPPC5 TRAPPC8 TRARG1 TRAV20 TRAV22 TRAV25 TRAV40 TRAV8-6 TRAV9-1 TRBJ2-4 TRBJ2-5 TRBJ2-6 TRBJ2-7 TRBV10-2 TRBV10-3 TRBV12-5 TRBV5-6 TRBV7-7 TRDMT1
TREX1 TRIM11 TRIM16L TRIM2 TRIM3 TRIM33 TRIM37 TRIM41 TRIM48 TRIM54 TRIM62 TRIM66 TRIM67 TRIM8 TRIM9 TRIO TRIP10 TRIP12 TRIQK TRIR TRMT2B TRMT44 TRNAU1AP TRPA1 TRPC4
TRPC5OS TRPM7 TRPM8 TRPV1 TRPV2 TRPV6 TSACC TSGA10 TSHZ2 TSLIG1 TSLIG3A TSN TSNAX TSNAX-DISC1 TSPAN13 TSPAN17 TSPAN31 TSPAN6 TSPAN7 TSPAN9 TSPO TSSC4 TTBK1 TTC1 TTC12
TTC17 TTC23 TTC28 TTC3 TTC31 TTC4 TTC8 TTC9 TTI2 TTLL13 TTLL3 TTLL5 TTN TTYH1 TTYH2 TUBB2B TUBB3 TUBB4A TUBD1 TUBE1 TUBG1 TUBG2 TUBGCP5 TUFM TUFT1
TULP4 TUSC2 TUT4 TUT7 TXN2 TXNDC9 TXNIP TYR TYW1 TYW2 TYW3 U2AF2 U2SURP UACA UBA5 UBA52 UBA7 UBAC2 UBAP2 UBAP2L UBASH3B UBE2A UBE2D1 UBE2E1 UBE2E3
UBE2J2 UBE2T UBE2U UBE2V2 UBE3C UBE4A UBLCP1 UBN1 UBQLN3 UBR3 UBR4 UBR5 UBXN1 UBXN11 UBXN7 UCHL1 UCHL3 UCHL5 UCK1 UCP2 UGCG UGGT2 UGP2 UGT2B4 UHRF1
UHRF2 UIMC1 ULBP3 ULK4 UMAD1 UNC119B UNC13D UNC5B UNC5C UNC93A UPF2 UPK2 UPRT UQCC3 UQCC4 UQCC5 UQCRC1 URB1 URI1 USF1 USH1C USP1 USP19 USP20 USP21
USP24 USP29 USP3 USP32 USP33 USP34 USP36 USP37 USP38 USP39 USP4 USP40 USP41P USP42 USP44 USP45 USP47 USP48 USP49 USP53 USP54 USP6NL USP8 USPL1 UTP18
UTP23 UTRN UTS2B UVRAG VAC14 VAMP1 VAMP8 VANGL1 VANGL2 VAPA VARS1 VARS2 VASH2 VASP VAT1L VAV1 VAV3 VBP1 VCAN VCF1 VCL VCP VCPIP1 VCPKMT VDAC1
VEZF1 VGLL2 VGLL4 VIRMA VN1R2 VPS13B VPS13C VPS13D VPS16 VPS26B VPS28 VPS33A VPS33B VPS35 VPS35L VPS37A VPS37B VPS37C VPS37D VPS39 VPS41 VPS45 VPS53 VPS72 VPS8
VRK1 VRK2 VRK3 VSIG10L VTA1 VTI1A VTI1B VTN VWA3B VWDE VWF VXN WAC WAS WASF1 WASF3 WASHC3 WBP11 WBP2 WDCP WDFY1 WDFY4 WDPCP WDR12 WDR17
WDR19 WDR25 WDR26 WDR3 WDR43 WDR45 WDR47 WDR49 WDR59 WDR64 WDR7 WDR82 WDR87 WDR91 WDR93 WEE1 WEE2 WFDC2 WFDC5 WIPF1 WLS WNK3 WNT11 WNT2B WNT3A
WNT5A WRAP53 WRNIP1 WSCD1 WT1 WWC1 WWC2 WWP2 WWTR1 XAGE5 XBP1 XCL1 XPC XPNPEP1 XPNPEP3 XPO1 XPO5 XPOT XPR1 XRCC3 XRCC5 XRN1 XRRA1 XTBD1 XYLB
YAE1 YARS1 YIPF2 YIPF4 YLPM1 YOD1 YPEL2 YPEL3 YTHDF2 YWHAZ YY1 YY1AP1 ZACN ZBED2 ZBED8L ZBTB11 ZBTB14 ZBTB16 ZBTB18 ZBTB20 ZBTB25 ZBTB26 ZBTB33 ZBTB38 ZBTB43
ZBTB44 ZBTB7B ZBTB7C ZC2HC1C ZC3H11A ZC3H11B ZC3H12D ZC3H14 ZC3H15 ZC3H18 ZC3H4 ZC3H6 ZC3H7A ZC3H8 ZCCHC4 ZCCHC7 ZCCHC8 ZCCHC9 ZCRB1 ZCWPW1 ZDHHC13 ZDHHC14 ZDHHC18 ZDHHC24 ZDHHC4
ZDHHC5 ZEB1 ZEB2 ZFAND2A ZFAND3 ZFAND4 ZFAND6 ZFHX2 ZFP2 ZFP36L1 ZFP64 ZFP69 ZFPM2 ZFTRAF1 ZFX ZFYVE1 ZFYVE9 ZHX3 ZIC3 ZIC4 ZKSCAN4 ZMAT1 ZMAT2 ZMAT4 ZMIZ1
ZMYM1 ZMYM3 ZMYM6 ZMYND11 ZMYND15 ZNF106 ZNF133 ZNF134 ZNF142 ZNF143 ZNF148 ZNF169 ZNF180 ZNF207 ZNF213 ZNF219 ZNF232 ZNF233 ZNF234 ZNF239 ZNF24 ZNF26 ZNF263 ZNF266 ZNF274
ZNF277 ZNF280C ZNF30 ZNF319 ZNF320 ZNF333 ZNF34 ZNF343 ZNF346 ZNF365 ZNF385A ZNF385B ZNF385D ZNF391 ZNF394 ZNF410 ZNF414 ZNF420 ZNF423 ZNF425 ZNF438 ZNF444 ZNF45 ZNF468 ZNF48
ZNF488 ZNF500 ZNF512 ZNF513 ZNF516 ZNF517 ZNF518A ZNF518B ZNF521 ZNF524 ZNF541 ZNF544 ZNF561 ZNF562 ZNF564 ZNF565 ZNF568 ZNF569 ZNF570 ZNF573 ZNF574 ZNF575 ZNF582 ZNF584 ZNF592
ZNF593 ZNF594 ZNF607 ZNF608 ZNF620 ZNF621 ZNF638 ZNF644 ZNF652 ZNF654 ZNF665 ZNF677 ZNF678 ZNF684 ZNF688 ZNF69 ZNF691 ZNF692 ZNF704 ZNF709 ZNF713 ZNF714 ZNF730 ZNF74 ZNF747
ZNF750 ZNF764 ZNF765 ZNF770 ZNF774 ZNF775 ZNF785 ZNF8 ZNF800 ZNF827 ZNF836 ZNF84 ZNF846 ZNF862 ZNHIT3 ZNRD2 ZNRF1 ZRANB2 ZRANB3 ZSCAN12 ZSCAN2 ZSCAN30 ZSCAN31 ZSWIM6 ZSWIM8
ZSWIM9 ZW10 ZYG11A ZZEF1 ZZZ3
